# reticular thalamic nucleus

Organism: Mus musculus
Source: Alliance of Genome Resources curated wild-type expression
Aspect: anatomical structure

Genes expressed here (74):
- Esrrg (estrogen-related receptor gamma): (TS28, RNA in situ) PMID:37019105
- Runx1t1 (RUNX1 translocation partner 1): (TS27, RNA in situ) PMID:19618476
- Wfs1 (wolframin ER transmembrane glycoprotein): (TS27, RNA in situ) PMID:24694561; (TS28, RNA in situ) PMID:24694561; 1 more
- Ulk4 (unc-51-like kinase 4): (TS28, immunohistochemistry) PMID:24284070
- Ostf1 (osteoclast stimulating factor 1): (TS28, knock-in reporter) PMID:28936620
- Lingo1 (leucine rich repeat and Ig domain containing 1): (TS24, immunohistochemistry) PMID:18186492; (TS27, immunohistochemistry) PMID:18186492; 1 more
- Rgmb (repulsive guidance molecule family member B): (TS28, RNA in situ) PMID:15053976
- Epha4 (Eph receptor A4): (TS27, knock-in reporter) PMID:24036135; (TS27, immunohistochemistry) PMID:24036135
- Prkar1b (protein kinase, cAMP dependent regulatory, type I beta): (TS28, RNA in situ) PMID:2619996
- Calb1 (calbindin 1): (TS28, immunohistochemistry) PMID:26183901
- Spp1 (secreted phosphoprotein 1): (TS28, RNA in situ) PMID:37019105
- Tspan5 (tetraspanin 5): (TS28, RNA in situ) PMID:11472858; (TS27, RNA in situ) PMID:11472858
- Trerf1 (transcriptional regulating factor 1): (TS28, RNA in situ) PMID:12556907
- Zdhhc2 (zinc finger, DHHC domain containing 2): (TS28, RNA in situ) PMID:21862448; (TS23, RNA in situ) PMID:21862448
- Dlx5 (distal-less homeobox 5): (TS23, RNA in situ) PMID:12948657
- Htr1f (5-hydroxytryptamine (serotonin) receptor 1F): (TS24, RNA in situ) PMID:16824687; (TS27, RNA in situ) PMID:16824687; 1 more
- Gad1 (glutamate decarboxylase 1): (TS28, RNA in situ) PMID:25322942; (TS24, RNA in situ) PMID:31872525; 1 more
- Bsg (basigin): (TS28, RNA in situ) PMID:9572580
- Lmo4 (LIM domain only 4): (TS25, RNA in situ) PMID:10512198; (TS27, RNA in situ) PMID:10512198
- Mtmr2 (myotubularin related protein 2): (TS28, RNA in situ) PMID:12045210
- Bcat1 (branched chain aminotransferase 1, cytosolic): (TS28, RNA in situ) PMID:17150414; (TS27, RNA in situ) PMID:17150414
- Adcy2 (adenylate cyclase 2): (TS28, RNA in situ) PMID:16615126
- Isl1 (ISL1 transcription factor, LIM/homeodomain): (TS24, RNA in situ) PMID:11306624; (TS27, RNA in situ) PMID:11306624; 1 more
- Pvalb (parvalbumin): (TS28, immunohistochemistry) PMID:26183901; (TS28, immunohistochemistry) PMID:14966198
- Slc17a5 (solute carrier family 17 (anion/sugar transporter), member 5): (TS28, immunohistochemistry) PMID:16023578
- Trim67 (tripartite motif-containing 67): (TS23, immunohistochemistry) PMID:29911180
- Ahi1 (Abelson helper integration site 1): (TS28, immunohistochemistry) PMID:18785627
- Mef2a (myocyte enhancer factor 2A): (TS28, immunohistochemistry) PMID:9013788
- Adam11 (a disintegrin and metallopeptidase domain 11): (TS28, RNA in situ) PMID:12088751
- Ptprd (protein tyrosine phosphatase receptor type D): (TS27, RNA in situ) PMID:27026654
- Reln (reelin): (TS25, RNA in situ) PMID:9182958
- Rbfox3 (RNA binding protein, fox-1 homolog (C. elegans) 3): (TS28, immunohistochemistry) PMID:14966198
- Adcy8 (adenylate cyclase 8): (TS28, RNA in situ) PMID:15844169
- Tlr7 (toll-like receptor 7): (TS28, immunohistochemistry) PMID:22666391
- Dmrtb1 (DMRT-like family B with proline-rich C-terminal, 1): (TS26, RNA in situ) PMID:41630050; (TS28, RNA in situ) PMID:41630050
- Prkar1a (protein kinase, cAMP dependent regulatory, type I, alpha): (TS28, RNA in situ) PMID:2619996
- Flrt2 (fibronectin leucine rich transmembrane protein 2): (TS23, RNA in situ) PMID:21673655
- Lsamp (limbic system-associated membrane protein): (TS28, RNA in situ) PMID:24633737
- Prkar2a (protein kinase, cAMP dependent regulatory, type II alpha): (TS28, RNA in situ) PMID:2619996
- Sorcs3 (sortilin-related VPS10 domain containing receptor 3): (TS26, RNA in situ) PMID:24715575
- Rcan2 (regulator of calcineurin 2): (TS28, immunohistochemistry) PMID:21862448
- Sst (somatostatin): (TS28, RNA in situ) PMID:37019105
- Prkaca (protein kinase, cAMP dependent, catalytic, alpha): (TS28, RNA in situ) PMID:2619996
- Zbtb16 (zinc finger and BTB domain containing 16): (TS24, RNA in situ) PMID:7623123
- Htr1b (5-hydroxytryptamine (serotonin) receptor 1B): (TS24, RNA in situ) PMID:16824687; (TS27, RNA in situ) PMID:16824687
- Six3 (sine oculis-related homeobox 3): (TS28, RNA in situ) PMID:15973738; (TS27, RNA in situ) PMID:15973738
- Cygb (cytoglobin): (TS28, RNA in situ) PMID:16899760
- Cul5 (cullin 5): (TS28, knock-in reporter) PMID:30269386; (TS27, knock-in reporter) PMID:30269386
- Adcy1 (adenylate cyclase 1): (TS28, RNA in situ) PMID:16615126; (TS28, RNA in situ) PMID:15844169
- Med1 (mediator complex subunit 1): (TS28, RNA in situ) PMID:12270043
- Ptprg (protein tyrosine phosphatase receptor type G): (TS24, RNA in situ) PMID:11306624; (TS22, RNA in situ) PMID:11306624; 1 more
- Tnk2 (tyrosine kinase, non-receptor, 2): (TS28, RNA in situ) PMID:16750431; (TS27, RNA in situ) PMID:16750431
- Six6 (sine oculis-related homeobox 6): (TS28, RNA in situ) PMID:15973738; (TS27, RNA in situ) PMID:15973738
- Fam3c (FAM3 metabolism regulating signaling molecule C): (TS28, immunohistochemistry) PMID:27256505
- Rgma (repulsive guidance molecule family member A): (TS28, RNA in situ) PMID:15053976
- Slc1a2 (solute carrier family 1 (glial high affinity glutamate transporter), member 2): (TS28, RNA in situ) PMID:8601800
- Erbb4 (erb-b2 receptor tyrosine kinase 4): (TS23, RNA in situ) PMID:37019105
- Ptchd1 (patched domain containing 1): (TS23, RNA in situ) PMID:37019105
- Htr1a (5-hydroxytryptamine (serotonin) receptor 1A): (TS27, RNA in situ) PMID:16824687; (TS22, RNA in situ) PMID:16824687; 1 more
- Tubb3 (tubulin, beta 3 class III): (TS23, immunohistochemistry) PMID:29911180
- Htr1d (5-hydroxytryptamine (serotonin) receptor 1D): (TS27, RNA in situ) PMID:16824687; (TS24, RNA in situ) PMID:16824687; 1 more
- Kcnip2 (Kv channel-interacting protein 2): (TS28, RNA in situ) PMID:16112838
- Crhr1 (corticotropin releasing hormone receptor 1): (TS28, RNA in situ) PMID:29786085
- Prkar2b (protein kinase, cAMP dependent regulatory, type II beta): (TS28, RNA in situ) PMID:2619996
- Acp2 (acid phosphatase 2, lysosomal): (TS28, RNA in situ) PMID:1506664
- Rorb (RAR-related orphan receptor beta): (TS28, RNA in situ) PMID:14966198; (TS28, RNA in situ) PMID:37019105
- Kcnip1 (Kv channel-interacting protein 1): (TS28, RNA in situ) PMID:16112838
- Calb2 (calbindin 2): (TS26, immunohistochemistry) PMID:17159139
- Rxfp3 (relaxin family peptide receptor 3): (TS28, RNA in situ) PMID:15351514
- Efna5 (ephrin A5): (TS23, RNA in situ) PMID:24036135; (TS25, RNA in situ) PMID:24036135
- Epha5 (Eph receptor A5): (TS28, knock-in reporter) PMID:19326470
- Prkacb (protein kinase, cAMP dependent, catalytic, beta): (TS28, RNA in situ) PMID:2619996
- Ecel1 (endothelin converting enzyme-like 1): (TS28, RNA in situ) PMID:37019105
- Prmt8 (protein arginine N-methyltransferase 8): (TS28, immunohistochemistry) PMID:19576965; (TS28, RNA in situ) PMID:17512914

Identifier: EMAPA:35737
Parent terms: is a thalamic nucleus; part of prethalamus
